# Congenital malformation syndromes associated with short stature

Organism: Homo sapiens
Source: DisGeNET, all sources
Class: Disease or Syndrome

Score 0.1 to 0.3 (9):
ATR, KRAS, PTPN11, RAF1, RIT1, SOS1, LZTR1, CPAP, CEP63

UMLS: C0347915
